Organism: Homo sapiens
Source: Harmonizome dataset HPO Gene-Disease Associations
Set type: phenotype
Association: gene-phenotype associations by mapping disease genes to disease phenotypes
Measurement: association by data aggregation

Genes (8):
- TBX3 (T-box transcription factor 3)
- CHRND (cholinergic receptor nicotinic delta subunit)
- CHRNG (cholinergic receptor nicotinic gamma subunit)
- LMX1B (LIM homeobox transcription factor 1 beta)
- NSDHL (NAD(P) dependent 3-beta-hydroxysteroid dehydrogenase NSDHL)
- TBX5 (T-box transcription factor 5)
- CHRNA1 (cholinergic receptor nicotinic alpha 1 subunit)
- TRPV4 (transient receptor potential cation channel subfamily V member 4)

Gene set: aplasia of the musculature
Absence of the musculature. (Human Phenotype Ontology, HP_0100854)
Link: http://compbio.charite.de/hpoweb/showterm?id=HP:0100854
